Organism: Homo sapiens
Source: Harmonizome dataset GeneRIF Biological Term Annotations
Set type: biological term
Association: gene-biological term associations from literature-supported statements describing functions of genes
Measurement: association by literature curation

Genes (31):
- ASCL1 (achaete-scute family bHLH transcription factor 1)
- BRAF (B-Raf proto-oncogene, serine/threonine kinase)
- CA12 (carbonic anhydrase 12)
- CA2 (carbonic anhydrase 2)
- CA9 (carbonic anhydrase 9)
- CDKN2A (cyclin dependent kinase inhibitor 2A)
- COL1A2 (collagen type I alpha 2 chain)
- CRP (C-reactive protein)
- DNAJC15 (DnaJ heat shock protein family (Hsp40) member C15)
- EGFR (epidermal growth factor receptor)
- ERBB2 (erb-b2 receptor tyrosine kinase 2)
- H3-3A (H3.3 histone A)
- H3C2 (H3 clustered histone 2)
- ID1 (inhibitor of DNA binding 1)
- IDH1 (isocitrate dehydrogenase (NADP(+)) 1)
- LRIG3 (leucine rich repeats and immunoglobulin like domains 3)
- MET (MET proto-oncogene, receptor tyrosine kinase)
- MYC (MYC proto-oncogene, bHLH transcription factor)
- MYCN (MYCN proto-oncogene, bHLH transcription factor)
- NGFR (nerve growth factor receptor)
- NOTCH1 (notch receptor 1)
- NPPB (natriuretic peptide B)
- RASSF1 (Ras association domain family member 1)
- RBFOX3 (RNA binding fox-1 homolog 3)
- RELA (RELA proto-oncogene, NF-kB subunit)
- S100B (S100 calcium binding protein B)
- SACS (sacsin molecular chaperone)
- SOX1 (SRY-box transcription factor 1)
- STAT3 (signal transducer and activator of transcription 3)
- TP53 (tumor protein p53)
- ZFTA (zinc finger translocation associated)

Gene list: supratentorial
